Gene set: pre-mRNA cleavage required for polyadenylation (GO:0098789)
Species: Caenorhabditis elegans
Database: WormEnrichr library GO Biological Process AutoRIF Predicted zscore
Set type: genes predicted for the term from their co-expression with genes already linked to it

Genes (200):
aakg-1, acly-1, agl-1, akap-1, aldo-1, alh-11, alh-6, alh-8, atp-1, atx-2, azin-1, B0303.11, B0395.3, B0546.3, bris-1, C15H9.4, C34B4.2, C34F6.10, C45G7.13, camt-1, ccct-1, cdap-2, cdh-1, cebp-1, cest-26,
chc-1, clp-1, clp-7, cls-2, cnt-1, col-103, col-160, col-42, col-98, copb-1, cpna-1, cyp-33C9, daf-2, daf-5, dapk-1, dkf-2, dnbp-1, eat-17, eat-6, eef-1A.2, egl-10, egl-4, egl-8, emb-8, epg-3,
epic-1, F20D1.3, F32B5.6, F37C4.5, F46H5.3, F59E12.16, fdgt-1, fem-1, fum-1, gck-4, gdh-1, gem-1, ges-1, gfrl-1, glt-1, glt-4, gon-2, got-1.2, gpi-1, gpx-2, H18N23.2, hda-4, hecd-1, hif-1, hsp-110,
hxk-2, ipgm-1, K02D10.1, K02F3.2, K07E3.4, K11D2.4, kcc-2, ketn-1, kin-1, klp-4, kola-5, ldh-1, lec-1, lec-4, let-805, lev-11, lfi-1, lhgd-1, M01F1.4, madf-9, mak-1, maph-1.1, mbl-1, mca-3, mdh-1,
men-1, mnk-1, mop-25.1, msi-1, mtm-10, ncr-1, nep-17, nep-2, nhr-119, nhr-27, nhr-5, nhr-88, nhx-4, nhx-8, nkb-1, npp-25, ntl-3, nuo-5, nxf-1, ogdh-1, osm-11, pad-1, par-1, pcca-1, pck-1,
pck-2, pde-6, pes-7, pfk-1.1, pgm-1, pgp-9, phkb-1, pifk-1A, pld-1, plx-1, pod-2, prk-1, ptpn-22, ptr-13, ptr-21, pyc-1, R08F11.1, R11F4.1, R148.3, R31.2, rbc-1, rbc-2, rde-12, rgs-4, rle-1,
rpl-18, sea-2, snf-3, spl-3, T04C9.1, T12D8.9, T23E7.2, tax-6, tbc-14, tbc-17, tnt-2, toe-4, tpi-1, tps-2, tsg-101, ttc-7, tub-2, unc-11, unc-116, unc-51, unc-53, unk-1, vps-50, W04B5.3, W09D10.4,
xbp-1, Y37E3.17, Y38F2AR.12, Y39A1A.22, Y41D4A.4, Y50D7A.8, Y51F10.3, Y53F4B.18, Y54E2A.4, Y55F3AR.2, Y59C2A.2, Y69H2.3, Y70G10A.3, Y71G10AR.4, Y75B8A.13, Y79H2A.3, Y92H12A.5, zig-11, ZK121.2, ZK355.2, ZK470.2, zmp-3, zoo-1, zyg-8, zyx-1
